# abnormality of lymphocytes

Organism: Homo sapiens
Source: Harmonizome dataset GWASdb SNP-Phenotype Associations
Set type: phenotype
Association: gene-phenotype associations by manual GWAS curation
Measurement: genetic association by data aggregation from genome-wide association and other genetic association studies

An abnormality of lymphocytes. (Human Phenotype Ontology, HP_0004332)

Genes (971):
RPL22L1, LNPEP, IPO8, GPX2, GPATCH4, TNPO3, SMC1B, SMG7, SNAPC4, KCTD10, HLA-DQA1, ST6GAL1, MED4, GOLGB1, ENTPD3, TSBP1, GEN1, NDUFA13, PEX6, GNB1L, SLF2, FAM20A, RBM39, ABI3BP, MRPS17,
TGM5, KIAA1328, EEF1D, NMRAL1, NDUFV3, GPR161, INTS9, PLA2G4C, TMEM128, PYGM, ERCC3, RAB23, BBS2, CERS5, GATAD2A, SPRED2, TMEM156, CLRN2, HSD17B12, MBNL1, RABEP1, C1orf115, CARD8, ODF2L, BRCA1,
RAB5C, USP13, UROS, ARHGEF19, CTSH, DCTN5, TTC21A, JAKMIP3, PIGF, ENTPD1, SPRYD4, PACSIN2, CRHR1, TMEM129, ZNF207, GAK, ARHGEF15, SMG1, SEC16A, ATG10, CMAHP, KIF24, IGFLR1, VRK3, ABCC3,
TAMM41, RANGAP1, ACAP1, TAPBPL, RCHY1, QRSL1, FCER1A, GSTM3, USF1, TTC3, EEF1G, ZNF559, ZFYVE19, MGAT3, ALDH7A1, IQCB1, CPEB4, YIPF7, GTF2H1, ACLY, NCAPD2, SPRYD7, UQCC5, LIN52, SPTLC2,
RAB31, PRPF6, TAX1BP1, KHNYN, N4BP2, TYW1, VASP, FBXW8, PRH1-PRR4, NDUFAF2, LOC400794, EMC8, POC1B, RNF32, SLC25A16, POLR1A, TSEN2, SPG7, ABHD12, CNPY4, CEP89, PKHD1L1, MCTP1, SEC31A, KLHL23,
P4HA3, PRKD1, MCM3AP, C21orf91-OT1, STYXL1, RNASET2, MB21D2, GRIA4, PM20D2, HSPBAP1, WDR35, EEF1AKMT3, CENATAC, CENPQ, RPA2, ZNF117, PTPN1, DNAAF9, TTI2, ADTRP, SLC7A7, GABARAPL2, TESK2, ABHD10, EIF2AK1,
ZNF148, PRKAA2, SH2D3A, MAP3K1, NTNG1, CGGBP1, ALDH9A1, RSU1, FER1L4, RHOQ, TRERF1, ALDH1L2, TRA2A, SLC24A3, CDKL1, MSH3, LOC284837, SURF4, TYMS, C4orf33, MTX3, SOCS5, ZBTB25, KLB, MRPL14,
SAR1A, NDUFAB1, ATG2B, EXOSC7, GIPC2, IL13, TEP1, SNX29, UEVLD, UBASH3A, TSPAN10, SLFN5, FBLN5, C1QTNF3-AMACR, LEPR, OSTF1, BAALC, NMNAT1, MRPL52, FCRLB, WDR41, FGD6, SMG6, SMARCB1, LOC100507616,
FAS, GNA12, CD69, ATXN2L, NUP210, LRRC23, LHFPL6, PIGN, ZNF333, KDELR3, HSF2BP, DOCK7, LOC284294, CEP72, DCPS, AHI1-DT, HMGXB3, UBA6, TMF1, RNF14, TSGA10, ZNF607, UFSP2, LOC100133286, OSBPL3,
NMT2, EAF2, BCL2L12, EPB41L2, TAP2, MAP3K5, CTSS, TBC1D10A, TMC3, EPS8L2, GNPTAB, GSDMB, RAB2A, S100B, CPSF2, APTX, CNDP2, SGPP2, CHTOP, ARMS2, SEC61A2, AHRR, TNFSF13, PLPP3, BRWD1,
CRCP, RASAL1, RAD51, CIT, RBM6, LOC645177, BLK, PEAK1, TBCA, UBAP2L, ABR, AGA, ITGA2, XAB2, MICAL2, MEI1, P2RX7, TCP11L1, ASB3, IL1RN, ALDH3A2, LY86-AS1, TAF1B, ANKIB1, FOXRED1,
TTLL5, PPA1, ZNF501, ZNF10, EHD4, GFM1, YES1, SLC22A23, MANBA, FBXO11, PCNX1, RALB, PAK6, CHST14, VIRMA, TMTC4, EGFLAM, SNF8, TRAF5, DAG1, C6orf52, FYB2, MUTYH, KDM4D, AOX2P,
DDX18, ZNF132, CCT5, ZNF471, NEGR1, RIN3, TCF12, ATF2, HTR1F, ZNF146, FIG4, UNC5C, SPINT2, USP48, PTPRD, ARSB, CAMTA2, POLR1E, FRK, IRAK2, NLRP2, CHID1, RACK1, MBOAT1, C12orf60,
C19orf12, ACP6, LINC00486, ABCA11P, PTGR1, RPTOR, DNHD1, DNAAF10, SGMS1, VARS2, NME4, FANCA, SMARCA5, VSTM2L, C8A, EFCAB11, UNC13C, MCOLN2, CCDC25, TREML2, FAM221A, TASOR, TUSC3, TCP11L2, SPATC1,
ADARB1, SUN1, ZNF668, NPC1L1, AOX1, HMOX2, MAP3K3, RAB10, F13A1, TBC1D15, FLNB, CATSPERD, GLIS3, ACTN4, POLR1D, TMCC1, FCRL1, MEGF11, RNF181, APBB2, NGFR, TIMCC, OR51B5, NEBL, MYO1D,
ACACA, PCDHGC4, ZDHHC21, GPLD1, PLGRKT, GPR180, DRD2, RCC2, ABL1, MTERF4, ETFRF1, SLC39A11, YAF2, RMP64, ZNF215, NDUFS8, CRYBG1, MAP3K7CL, MYO10, TANGO2, TBCD, TXNRD2, USP3, HPF1, UBE2D3,
TNFRSF13B, RNF43, PHYH, CEP350, ATF5, SLC35D4, SMPD3, TNFSF11, TUT7, SPINK8, ZNF3, PCNX2, ANKAR, WDFY2, STAT6, NFKBIZ, UQCRB, GALNT14, CMBL, SCAMP1, MRPL36, EXT1, TBC1D7, TRIM34, RNF212,
PTPRO, RCBTB1, BIRC5, MEIOB, SLC35F3, GNL2, MYLK-AS1, PTGIS, PNPLA3, SHANK3, PSMA2, CNST, RMDN3, RUNX2, C1orf162, USP49, RSPRY1, L3HYPDH, INKA2, GUCY2C, LIMK2, CFAP61, IL17RD, TRIM54, RESF1,
DNM1, ZNF304, FBXO45, CPT1A, FHIP2B, NEK9, EIF4G3, LOC100630923, RBMS2, ART3, IVD, NCK2, FAM81A, AKAP3, VAMP8, SH3TC1, FRYL, MYH11, LYRM7, CDH23, ZG16B, ELAPOR1, RGL1, PLEC, IRS1,
WASL, ASRGL1, AXIN1, DGKE, TARBP1, DGKD, CSF3R, PUS7L, MAEA, ANXA6, NDC80, NMT1, STX7, ME2, TMEM232, FLYWCH1, IL16, ADCY10, ACKR1, NFASC, PLEKHG4B, DEAF1, DOCK10, SRC, PVT1,
PAXIP1, ARHGAP26, MGME1, B4GALT1, ZSCAN31, SESTD1, LRRC47, MCMBP, LSM14A, GCKR, MAS1, CCDC174, PRRC2A, TMEM220, XPO7, AK5, GSR, IL10, BCAS4, HECW2, FLVCR1, SP140, RPN2, MIB1, ABCC10,
HIGD1C, PLEKHM3, DNAH17, CPLX4, GGNBP2, RAMP1, IFT57, NLRC5, CARINH, WNT16, CDC16, IQGAP1, NOM1, WNT3, NCOA4, GATB, DYRK1A, PYY, TESPA1, NUP188, LINC00254, RBM27, PRPSAP2, ITGB1BP1, ROBO1,
TTC17, HMBOX1, ZNF616, GFM2, HFE, PFN4, DOCK9, ADGRD2, WDR59, WNT5B, PPP1CB, FYB1, MADD, ITGB3BP, ZNF57, SEMA3F, DLEU2, PML, TOR3A, CACNA1I, FKBP15, SUFU, TRIM44, TRPV3, PALD1,
ATXN1, NDRG4, WWOX, CPNE5, GATA4, UTP18, C1orf52, OMA1, ZNF429, SPAST, ERC1, LRGUK, RNF10, STIMATE-MUSTN1, LPCAT1, CDC34, GYS2, HIVEP3, CRYAB, NUP50, YBX1, FURIN, NCOA1, DMXL2, CDCA7,
ASTN2, RDH10, KLF12, ARHGAP40, CRYBG2, ZNF75A, TMCO4, CUL5, NARS2, KREMEN1, IGFBPL1, ZNF221, INPP1, HLA-DMB, PSMG2, LYPD5, ATM, COG5, GCK, TMC2, IMMP2L, CSRNP2, TTC7A, LOC100130987, KLHDC8B,
LSS, AGR2, LOC100506498, ATP2B4, MOV10L1, ST8SIA6, ATG3, BBS12, ZNF767P, LRRC69, CADPS, ABCF2, RIPK1, UBE2E1, IFIH1, SLAIN1, SRPK2, AK3, FBXL17, IQGAP2, CEP63, CBLB, SLC17A7, SHLD1, ODF1,
TANC1, CDKAL1, KMT5B, KLF3, ADAMTS12, COL24A1, RORA, KIAA1217, ZBTB40, SNAP91, CSMD1, BACH2, LAMB1, HLA-DQB2, SLC38A10, RAD50, RECK, IL4R, SEPHS1, CLEC16A, FXR2, LINC00299, RYR2, MX1, SNORD48,
LRRTM4, CEP131, EGF, ITGB3, SENP3, PLCG2, FOXP2, RELL1, SNTG1, ARMC3, HLA-A, LRP1, RALGAPA2, CLRN1-AS1, HLA-DPA1, AAA1, ZBTB39, ELL2, STAB2, IL2, SGCZ, EPAS1, WWP2, VAV2, TRIM5,
KCNIP4, ARID5B, ITGA11, GLI3, LPP, CPNE8, CCDC40, LOC286190, COL19A1, SLIT1, LOC729911, SMYD2, PARVB, CACNB1, SBF1, IGF2BP3, DGKZ, SLC22A5, SMYD1, SHISA6, TMEM132D, EPS15, UBE2R2, COL26A1, TRIM6,
CTIF, RTCB, POU6F2, ANGPT1, PRKG1, LINC00469, SORBS1, PTPRT, MDC1, SKI, DNAH5, CNTNAP5, EYS, CDH13, AUTS2, NRG3, ZNF423, ABI3, CDK18, LOC100505940, GFRA1, PLD5, LBR, TOPAZ1, ETV6,
ELMO1, JAKMIP1, EIF2B4, SKIC2, LINGO2, REC114, CHD2, CYFIP2, ANO2, PRKN, FRY, SCUBE1, SUCLG2, SLC8A3, PIK3AP1, LRRC4C, ZNF804B, FMNL2, ABL2, SLC26A3, NSMAF, PDSS2, CNTN1, GPM6A, TMEM182,
LBP, ACO1, FOXP1, MDGA2, CNN1, EFCAB6, USH2A, GRM3, MTSS1, MPRIP, MAGI1, LOC100132735, ROBO2, ABCC6, SYT9, GPR158, DNAL4, BEND7, CACNA1E, PTGER3, CEP170B, TAF3, DNAH10, ABCB9, SIK2,
TENT2, MON2, LOC100132731, HUNK, DNER, LOC643962, IGFBP7, TTLL2, CNTNAP2, TBC1D14, PROX2, DNASE2B, SYNGR1, TEK, ATF6, HRH1, TMEM255B, EMC9, RAB3C, UMODL1, PRICKLE2, PNOC, MEGF10, LRP1B, PLCH1,
PTPRR, VPS13C, PTGFR, BORCS8-MEF2B, DOCK2, UBAP2, HLA-H, POLR1HASP, HLA-DPB1, SLC19A4P, HLA-J, HDAC4, CASR, NRCAM, HLA-DQB1, MSI2, TBC1D1, DOT1L, MICA, TBC1D31, PCDH15, CD86, CARD14, MAK, IL40,
TRIM26, LAMC3, NRP1, PPP2R2B, PPP2R1B, CDH11, FMN2, GABRR2, CSTA, RFC3, LOC440600, MTCL1, ITGB2, SHROOM3, CNTN4, MYH13, MAP2, EDAR, FAM162A, FAXC, ECT2L, IRF8, HCG9, TMPRSS7, CDK6,
TIMMDC1, CD80, C15orf40, GSK3B, LVRN, KCNIP1, OR10J1, RELN, ASTL, ST6GALNAC3, GDE1, ETV5, PARP9, PTPDC1, CFTR, KIF26B, RAC2, ADGRB1, PTPRG, AHI1, ARHGAP31, TRIM31, SRL, PLCB1, SETBP1,
CADM3, CELF1, FGGY, GRM5, SORCS2, MAP6D1, OSBPL10, ZNF622, KPNA1, UBE2Q1, ABCG1, MTARC1, TK1, RYR3, PDE4D, LRP6, MYO18B, FOXN3, DACH2, RAB11FIP4, ZNF185, PHACTR2, CAMKMT, DNMBP, ARHGAP30,
RHBG, CD46, FAM167A, CCDC50, COPS9, GUCD1, CNTN6, C1orf87, NCAM1, ARHGAP21, DCUN1D1, PDE1A, CDC50CP, GREM2, CHD6, LOC646736, GXYLT1, ELL, NUB1, TACR1, SULF2, TPRG1, MAGI2, TECR, DYSF,
SORBS2, NKAIN2, APCDD1L, FBLN1, CHODL, TULP4, MRPL53, CLHC1, MOGS, B3GLCT, PCLO, RRP1B, NALCN, MYO5C, KCTD14, RAD51B, IYD, CHN2, MUC22, LINC00547, BTBD8

Link: http://jjwanglab.org/gwasdb/gwasdb2/gwasdb2/go_trait/HP:0004332
